Set: SIN3A_Panc1_hg19_1 (part 2 of 4)
Species: Homo sapiens
Database: Harmonizome dataset ENCODE Transcription Factor Binding Site Profiles
Set type: transcription factor binding site profile
Association: gene-transcription factor binding site profile associations by binding of transcription factor near transcription start site of gene in cell line
Measurement: transcription factor DNA-binding by ChIP-seq

Genes, continued:
EPS15L1, EPS8, EPS8L2, ERAL1, ERAP1, ERBB2, ERBB3, ERBIN, ERC1, ERCC1, ERCC3, ERCC4, ERCC5, ERCC6, ERCC6L, ERCC6L2, ERCC6L2-AS1, ERCC8, ERF, ERG28, ERGIC1, ERGIC2, ERGIC3, ERH, ERI1,
ERI2, ERI3, ERICH1, ERICH6, ERLEC1, ERLIN1, ERLIN2, ERMAP, ERMARD, ERMP1, ERN1, ERO1A, ERO1B, ERP29, ERP44, ERRFI1, ERV3-1, ERVK13-1, ESAM, ESCO1, ESCO2, ESF1, ESPL1, ESRP2, ESRRA,
ESS2, ESYT1, ESYT2, ETAA1, ETF1, ETFA, ETFB, ETFDH, ETFRF1, ETHE1, ETNK1, ETNK2, ETS2, ETV3, ETV5, ETV6, EVA1B, EVC, EVC2, EVI5L, EWSR1, EXD1, EXD2, EXD3, EXO1,
EXO5, EXOC1, EXOC2, EXOC3, EXOC3-AS1, EXOC4, EXOC5, EXOC6B, EXOC7, EXOC8, EXOG, EXOSC1, EXOSC10, EXOSC3, EXOSC4, EXOSC5, EXOSC6, EXOSC7, EXOSC8, EXOSC9, EXT1, EXT2, EXTL2, EXTL3, EYA3,
EZH1, EZH2, EZR, F2R, F2RL1, FAABTP, FAAH, FAAP100, FAAP20, FAAP24, FABP5, FABP5P3, FADD, FADS1, FADS2, FADS3, FAF1, FAF2, FAH, FAHD1, FAHD2A, FAIM, FAM110A, FAM111A, FAM111B,
FAM114A1, FAM114A2, FAM117A, FAM117B, FAM120A, FAM120AOS, FAM120B, FAM120C, FAM131A, FAM131C, FAM133B, FAM135A, FAM13B, FAM149B1, FAM151B, FAM156A, FAM161A, FAM161B, FAM162A, FAM168A, FAM168B, FAM169A, FAM171A2, FAM171B, FAM174A,
FAM174B, FAM174C, FAM177A1, FAM185A, FAM193B, FAM199X, FAM201A, FAM204A, FAM20B, FAM20C, FAM216A, FAM217B, FAM219A, FAM219B, FAM220A, FAM221A, FAM221B, FAM222A, FAM222B, FAM227B, FAM229B, FAM234A, FAM241A, FAM241B, FAM24A,
FAM24B, FAM24B-CUZD1, FAM3A, FAM3C, FAM43A, FAM47E, FAM47E-STBD1, FAM50A, FAM53B, FAM53C, FAM76A, FAM76B, FAM78B, FAM81A, FAM86C1P, FAM86C2P, FAM86EP, FAM86HP, FAM89B, FAM8A1, FAM91A1, FAN1, FANCA, FANCB, FANCC,
FANCD2, FANCE, FANCF, FANCG, FANCI, FANCL, FANCM, FANK1, FAR1, FARP1, FARP2, FARS2, FARSA, FARSB, FAS, FAS-AS1, FASN, FASTK, FASTKD2, FASTKD3, FASTKD4, FASTKD5, FAT1, FAT4, FAU,
FBF1, FBH1, FBL, FBLN1, FBRSL1, FBXL12, FBXL13, FBXL14, FBXL15, FBXL16, FBXL17, FBXL18, FBXL2, FBXL20, FBXL3, FBXL4, FBXL5, FBXL6, FBXL8, FBXL9P, FBXO10, FBXO11, FBXO15, FBXO17, FBXO2,
FBXO21, FBXO22, FBXO24, FBXO25, FBXO27, FBXO28, FBXO3, FBXO30, FBXO31, FBXO32, FBXO33, FBXO34, FBXO36, FBXO38, FBXO4, FBXO41, FBXO42, FBXO43, FBXO44, FBXO45, FBXO46, FBXO48, FBXO5, FBXO6, FBXO7,
FBXO8, FBXO9, FBXW11, FBXW2, FBXW4, FBXW5, FBXW7, FBXW8, FBXW9, FCF1, FCHO2, FCHSD2, FCSK, FDFT1, FDPS, FDX1, FDX2, FDXACB1, FDXR, FECH, FEM1B, FEM1C, FEN1, FER, FERMT2,
FERRY3, FEZ2, FGD6, FGF14-IT1, FGF22, FGFBP3, FGFR1, FGFR1OP2, FGFR2, FGGY, FH, FHAD1, FHIP1B, FHIP2A, FHL3, FHOD3, FIBP, FICD, FIG4, FIGN, FIGNL1, FIMP1, FIP1L1, FIRRM, FIS1,
FITM2, FIZ1, FJX1, FKBP10, FKBP14, FKBP15, FKBP1A, FKBP1A-SDCBP2, FKBP1B, FKBP2, FKBP3, FKBP4, FKBP7, FKBP8, FKBP9, FKBPL, FKRP, FLAD1, FLCN, FLII, FLJ13224, FLJ30679, FLJ37035, FLJ42351, FLJ44511,
FLNA, FLNB, FLNC, FLOT2, FLT3LG, FLVCR1, FLVCR1-DT, FLVCR2, FLYWCH1, FLYWCH2, FMC1, FMNL1, FMNL2, FMNL3, FMR1, FN3K, FN3KRP, FNBP1, FNBP1L, FNBP4, FNDC3A, FNDC3B, FNDC8, FNIP1, FNIP2,
FNTA, FNTB, FOS, FOSB, FOSL1, FOSL2, FOXA2, FOXB1, FOXC1, FOXC2, FOXD1, FOXD2, FOXD3, FOXH1, FOXJ1, FOXJ2, FOXJ3, FOXK1, FOXK2, FOXL1, FOXM1, FOXN2, FOXO1, FOXO3, FOXP2,
FOXP4, FOXQ1, FOXRED1, FOXRED2, FPGS, FPGT, FPGT-TNNI3K, FRA10AC1, FRAT1, FRAT2, FRG1, FRG1BP, FRMD3, FRMD5, FRMD6-AS1, FRMD8, FRS2, FRS3, FRYL, FSAF1, FSCN1, FSCN2, FSD1L, FSIP1, FTCDNL1,
FTH1, FTL, FTO, FTSJ1, FTSJ3, FUBP1, FUBP3, FUCA1, FUNDC2, FUOM, FUS, FUT2BP, FUT4, FUT8, FUZ, FXN, FXR1, FXR2, FXYD5, FYCO1, FYN, FYRD1, FYTTD1, FZD1, FZD4,
FZD5, FZD6, FZD7, FZD8, FZD9, FZR1, G2E3, G3BP1, G3BP2, G6PC3, G6PD, GAA, GAB1, GAB2, GAB3, GABARAP, GABARAPL1, GABARAPL2, GABPA, GABPB1, GABPB1-IT1, GABPB2, GAD1, GADD45A, GADD45B,
GADD45G, GADD45GIP1, GAK, GAL, GALC, GALE, GALK1, GALK2, GALNS, GALNT10, GALNT11, GALNT18, GALNT2, GALNT4, GALNT7, GALT, GAMT, GAN, GANAB, GANC, GAPDH, GAPVD1, GAR1, GAREM1, GARIN5A,
GARRE1, GARS1, GART, GAS2L1, GAS2L3, GAS5, GAS6, GATA3, GATA4, GATA5, GATAD1, GATAD2A, GATAD2B, GATC, GATD1, GATD3, GBA1, GBA1LP, GBA2, GBE1, GBF1, GBX2, GCA, GCAT, GCC1,
GCC2, GCDH, GCFC2, GCH1, GCHFR, GCLC, GCLM, GCN1, GCNT2, GCSH, GDAP1, GDAP2, GDE1, GDF1, GDF11, GDF15, GDF9, GDI1, GDI2, GDPD5, GEM, GEMIN4, GEMIN5, GEMIN6, GEMIN7,
GEMIN8P4, GEN1, GET1, GET4, GFER, GFM1, GFM2, GFOD1, GFOD2, GFOD3P, GFPT1, GFUS, GGA1, GGA2, GGA3, GGACT, GGCT, GGCX, GGH, GGNBP2, GGPS1, GGT7, GHITM, GID4, GID8,
GIGYF2, GIN1, GINM1, GINS1, GINS2, GINS3, GIPC1, GIPR, GIT1, GIT2, GJA3, GJC1, GJD3, GK5, GLA, GLB1, GLB1L, GLCCI1, GLCE, GLE1, GLG1, GLI1, GLI4, GLIPR1L2, GLIPR2,
GLMN, GLOD4, GLRX2, GLRX3, GLRX5, GLS, GLT8D1, GLTP, GLTPD2, GLUD1, GLYCTK, GLYR1, GMCL1, GMDS, GMEB1, GMEB2, GMFB, GMNN, GMPPA, GMPPB, GMPR2, GMPS, GNA11, GNA12, GNA13,
GNAI1, GNAI2, GNAI3, GNAL, GNAO1, GNAQ, GNB1, GNB1L, GNB2, GNB4, GNG10, GNG11, GNG12, GNG3, GNG4, GNG5, GNL2, GNL3, GNL3L, GNPAT, GNPDA1, GNPNAT1, GNPTAB, GNPTG, GNRHR2,
GNS, GOLGA1, GOLGA2, GOLGA3, GOLGA4, GOLGA5, GOLGA7B, GOLGA8A, GOLGA8B, GOLGB1, GOLIM4, GOLM1, GOLM2, GOLPH3, GOLPH3L, GOLT1B, GON4L, GON7, GOPC, GORAB, GORASP1, GORASP2, GOSR1, GOSR2, GOT1,
GOT2, GPAA1, GPALPP1, GPAM, GPAT3, GPAT4, GPATCH1, GPATCH11, GPATCH2, GPATCH2L, GPATCH3, GPATCH4, GPATCH8, GPBP1, GPBP1L1, GPC1, GPCPD1, GPD1L, GPD2, GPHN, GPHRA, GPHRB, GPI, GPN1, GPN2,
GPN3, GPR107, GPR108, GPR137, GPR137B, GPR137C, GPR150, GPR153, GPR157, GPR176, GPR180, GPR3, GPR39, GPR63, GPRASP3, GPRC5A, GPRC5B, GPRC5C, GPRIN1, GPRIN2, GPS1, GPS2, GPSM1, GPSM2, GPT2,
GPX1, GPX4, GRAMD1A, GRAMD1C, GRAMD2A, GRB10, GRB2, GREB1L, GRHL1, GRHPR, GRIN2D, GRINA, GRK2, GRK4, GRK5, GRK6, GRN, GRPEL1, GRPEL2, GRSF1, GRWD1, GSE1, GSK3A, GSK3B, GSN,
GSPT1, GSPT2, GSR, GSS, GSTCD, GSTK1, GSTM4, GSTO1, GSTO2, GSTP1, GSTT1, GSTZ1, GTF2A1, GTF2A2, GTF2B, GTF2E1, GTF2E2, GTF2F1, GTF2F2, GTF2H1, GTF2H3, GTF2H5, GTF2I, GTF2IRD1, GTF3A,
GTF3C1, GTF3C2, GTF3C3, GTF3C4, GTF3C5, GTF3C6, GTPBP1, GTPBP10, GTPBP2, GTPBP3, GTPBP4, GTPBP8, GTSE1, GTSE1-DT, GUCD1, GUCY1A2, GUF1, GUK1, GULP1, GUSB, GUSBP1, GUSBP11, GUSBP4, GXYLT1, GYG1,
GYS1, H1-0, H1-10, H1-10-AS1, H1-2, H1-3, H1-4, H1-5, H2AC11, H2AC12, H2AC13, H2AC14, H2AC15, H2AC16, H2AC17, H2AC20, H2AC21, H2AC25, H2AC4, H2AC6, H2AC7, H2AC8, H2AJ, H2AX, H2AZ1,
H2AZ2, H2BC10, H2BC11, H2BC12, H2BC13, H2BC14, H2BC15, H2BC17, H2BC21, H2BC26, H2BC3, H2BC4, H2BC5, H2BC7, H2BC8, H3-3A, H3-3B, H3C1, H3C10, H3C11, H3C12, H3C2, H3C3, H3C4, H3C8,
H3P6, H4C1, H4C11, H4C13, H4C16, H4C2, H4C3, H4C4, H4C5, H4C8, H6PD, HABP4, HACD1, HACD2, HACD3, HACE1, HACL1, HACL2, HADH, HADHA, HADHB, HAGH, HAGHL, HAP1, HAPLN3,
HAPSTR1, HARBI1, HARS1, HARS2, HAS2, HAS2-AS1, HAS3, HASPIN, HAT1, HAUS1, HAUS2, HAUS3, HAUS4, HAUS5, HAUS7, HAUS8, HAX1, HBEGF, HBP1, HBQ1, HBS1L, HBZ, HCFC1, HCFC1R1, HCFC2,
HCG11, HCG18, HCG25, HCN2, HCN3, HDAC1, HDAC10, HDAC2, HDAC3, HDAC4, HDAC5, HDAC6, HDAC7, HDDC2, HDDC3, HDGF, HDGFL2, HDHD2, HDHD3, HDHD5-AS1, HDIP1, HDLBP, HEATR1, HEATR3, HEATR5A,
HEATR5B, HEATR6, HEBP1, HEBP2, HECA, HECTD1, HECTD2, HECTD3, HECTD4, HECW2, HEG1, HELB, HELLS, HELQ, HELZ, HEMK1, HENMT1, HERC1, HERC2P2, HERC3, HERC4, HERC5, HERPUD1, HERPUD2, HES1,
HES2, HES3, HES4, HES6, HES7, HEXA, HEXA-AS1, HEXB, HEXD, HEXIM1, HEXIM2, HEY1, HEY2, HFE, HGS, HHAT, HHEX, HIBADH, HIBCH, HIC1, HID1, HIF1A, HIF1AN, HIGD1A, HIGD2A,
HIGD2B, HIKESHI, HILPDA, HINFP, HINT1, HINT2, HINT3, HIP1, HIP1R, HIPK1, HIPK2, HIPK3, HIRA, HIRIP3, HIVEP1, HIVEP2, HJURP, HK2, HLA-E, HLCS, HLF, HLTF, HM13, HMBOX1, HMBS,
HMCES, HMG20A, HMGA1, HMGA2, HMGB1, HMGB2, HMGB3, HMGCL, HMGCR, HMGCS1, HMGN1, HMGN2, HMGN3, HMGN4, HMGXB3, HMGXB4, HMMR, HMOX1, HMOX2, HNRNPA0, HNRNPA1, HNRNPA1P10, HNRNPA2B1, HNRNPA3, HNRNPAB,
HNRNPC, HNRNPD, HNRNPDL, HNRNPF, HNRNPH1, HNRNPH2, HNRNPH3, HNRNPK, HNRNPLL, HNRNPM, HNRNPR, HNRNPU, HNRNPUL1, HNRNPUL2, HNRNPUL2-BSCL2, HOATZ, HOMER1, HOMER2, HOOK2, HOOK3, HOTAIRM1, HOTTIP, HOXA1, HOXA11, HOXA11-AS,
HOXA13, HOXA5, HOXB13, HOXB2, HOXB3, HOXB4, HOXB5, HOXB6, HOXB7, HOXB8, HOXB9, HOXC10, HOXC11, HOXC13, HOXC4, HOXC5, HOXC6, HOXC8, HOXC9, HP1BP3, HPCA, HPCAL1, HPD, HPF1, HPRT1,
HPS1, HPS3, HPS4, HPS5, HPS6, HRAS, HRH3, HROB, HS1BP3, HS2ST1, HSBP1, HSBP1L1, HSCB, HSD11B1L, HSD17B11, HSD17B12, HSD17B14, HSD17B4, HSD52, HSDL1, HSDL2, HSF1, HSF2, HSF2BP, HSP90AA1,
HSP90AB1, HSP90B1, HSPA12A, HSPA14, HSPA1L, HSPA4, HSPA4L, HSPA5, HSPA8, HSPA9, HSPB1, HSPB6, HSPBAP1, HSPBP1, HSPD1, HSPE1, HSPE1-MOB4, HSPG2, HSPH1, HTATIP2, HTATSF1, HTR1B, HTR5A, HTR7P1, HTRA1,
HTRA2, HTT, HTT-AS, HUS1, HUWE1, HYAL2, HYAL3, HYCC1, HYCC2, HYI, HYKK, HYMAI, HYOU1, HYPK, IAH1, IARS1, IARS2, IBA57, IBTK, ICA1L, ICAM1, ICAM4, ICAM5, ICE1, ICE2,
ICMT, ICOSLG, ID1, ID2, ID3, IDE, IDH1, IDH2, IDH3A, IDH3B, IDH3G, IDI1, IDS, IDUA, IER2, IER3, IER3IP1, IER5, IER5L, IFFO2, IFI27L1, IFI30, IFIH1, IFIT5, IFITM10,
IFNAR1, IFNAR2, IFNGR1, IFNGR2, IFRD2, IFT122, IFT140, IFT172, IFT20, IFT22, IFT25, IFT27, IFT38, IFT43, IFT46, IFT52, IFT54, IFT56, IFT57, IFT70A, IFT70B, IFT74, IFT80, IFT81, IFT88,
IGBP1, IGF1R, IGF2BP1, IGF2BP2, IGF2BP3, IGF2R, IGFBP4, IGFBP6, IGFLR1, IGHMBP2, IGSF9B, IK, IKBIP, IKBKG, IKZF5, IL10RB, IL11RA, IL13RA1, IL15, IL15RA, IL17D, IL17RA, IL17RB, IL17RC, IL1RAP,
IL4I1, IL4R, IL6R, IL6ST, ILF2, ILF3, ILK, ILKAP, ILRUN, IMMP1L, IMMP2L, IMMT, IMP3, IMP4, IMPA1, IMPA2, IMPACT, IMPDH1, IMPDH2, INAFM1, INCA1, INCENP, INF2, ING1, ING2,
ING3, ING4, ING5, INHA, INHBB, INIP, INKA1, INKA2, INO80, INO80B, INO80B-WBP1, INO80D, INO80E, INPP1, INPP4A, INPP5A, INPP5E, INPP5F, INPP5K, INPPL1, INSIG1, INSIG2, INSM2, INTS1, INTS11,
INTS12, INTS13, INTS14, INTS15, INTS2, INTS4, INTS5, INTS6, INTS6L, INTS7, INTS8, INTS9, INTU, INVS, IP6K1, IP6K2, IPMK, IPO11, IPO13, IPO4, IPO7, IPO8, IPO9, IPPK, IQCB1,
IQCC, IQCE, IQCH, IQCK, IQGAP1, IQGAP3, IQUB, IRAG1-AS1, IRAK1, IRAK1BP1, IRAK2, IREB2, IRF1, IRF2, IRF2BP1, IRF2BP2, IRF2BPL, IRF3, IRF5, IRF7, IRF9, IRGQ, IRS1, IRS2, IRX5,
ISCA1, ISCA2, ISCU, ISG15, ISG20, ISG20L2, ISOC1, ISOC2, IST1, ISY1, ISY1-RAB43, ISYNA1, ITCH, ITFG1, ITFG2, ITGA2, ITGA3, ITGA5, ITGA6, ITGAV, ITGB1, ITGB1BP1, ITGB3BP, ITGB4, ITGB5,
ITGB8, ITM2B, ITM2C, ITPA, ITPK1, ITPKA, ITPKB, ITPKC, ITPR1, ITPR2, ITPR3, ITPRID2, ITPRIPL1, ITPRIPL2, ITSN1, ITSN2, IVD, IVNS1ABP, IWS1, IZUMO4, JADE1, JADE2, JADE3, JAG1, JAG2,
JAGN1, JAK1, JAK2, JAM3, JARID2, JAZF1, JAZF1-AS1, JCAD, JDP2, JHY, JKAMP, JMJD1C, JMJD4, JMJD6, JMJD7, JMJD7-PLA2G4B, JMJD8, JMY, JOSD1, JPT1, JPT2, JPX, JRK, JRKL, JTB,
JUN, JUNB, JUND, JUP, KANK2, KANSL1L, KANSL2, KANSL3, KARS1, KAT2B, KAT5, KAT6A, KAT6B, KAT7, KAT8, KATNA1, KATNAL1, KATNB1, KATNBL1, KATNIP, KAZALD1, KBTBD2, KBTBD3, KBTBD4, KBTBD6,
KBTBD7, KBTBD8, KCMF1, KCNAB2, KCNB1, KCNC1, KCNC4, KCNG3, KCNJ2, KCNK12, KCNK6, KCNMA1, KCNMB4, KCNQ1OT1, KCNQ5, KCNS2, KCTD10, KCTD11, KCTD12, KCTD13, KCTD14, KCTD15, KCTD16, KCTD17, KCTD18,
KCTD2, KCTD20, KCTD21, KCTD3, KCTD5, KCTD6, KCTD7, KCTD9, KDELR1, KDELR2, KDM1A, KDM1B, KDM2A, KDM2B, KDM3A, KDM3B, KDM4A, KDM4B, KDM4C, KDM4D, KDM5A, KDM5B, KDM5C, KDM6A, KDM7A,
KDM8, KDSR, KEAP1, KGD4, KHDC1, KHDC4, KHDRBS1, KHDRBS3, KHK, KHNYN, KHSRP, KIAA0232, KIAA0319, KIAA0319L, KIAA0513, KIAA0586, KIAA0753, KIAA0825, KIAA1143, KIAA1191, KIAA1328, KIAA1549, KIAA1586, KIAA1958, KIAA2013,
KICS2, KIDINS220, KIF11, KIF13A, KIF14, KIF15, KIF16B, KIF17, KIF18A, KIF18B, KIF1A, KIF1B, KIF1C, KIF20A, KIF20B, KIF21A, KIF22, KIF23, KIF24, KIF26B, KIF27, KIF2A, KIF2C, KIF3A, KIF3B,
KIF3C, KIF4A, KIF5B, KIF9, KIFAP3, KIFBP, KIFC2, KIN, KIRREL1, KIRREL2, KITLG, KIZ, KLC1, KLC2, KLC4, KLF10, KLF11, KLF12, KLF13, KLF15, KLF16, KLF2, KLF3, KLF4, KLF5,
KLF6, KLF7, KLF9, KLHDC1, KLHDC10, KLHDC2, KLHDC3, KLHDC4, KLHDC9, KLHL10, KLHL11, KLHL12, KLHL15, KLHL17, KLHL18, KLHL2, KLHL20, KLHL21, KLHL22, KLHL23, KLHL24, KLHL25, KLHL27, KLHL28, KLHL29,
KLHL35, KLHL36, KLHL4, KLHL42, KLHL5, KLHL7, KLHL8, KLLN, KMT2A, KMT2C, KMT2D, KMT2E, KMT5A, KMT5B, KMT5C, KNL1, KNOP1, KNSTRN, KNTC1, KPNA1, KPNA2, KPNA3, KPNA4, KPNA5, KPNA6,
KPNB1, KPTN, KRABD4, KRABD5, KRAS, KRCC1, KREMEN2, KRI1, KRIT1, KRR1, KRT10-AS1, KRT18, KRT19, KRT8, KRTCAP2, KTI12, KTN1, KTN1-AS1, KXD1, KYAT1, KYAT3, L1CAM, L2HGDH, L3HYPDH, L3MBTL1,
LACC1, LACTB, LACTB2, LAGE3, LAMA3, LAMA4, LAMA5, LAMB1, LAMC1, LAMP1, LAMP2, LAMP3, LAMTOR1, LAMTOR2, LAMTOR3, LAMTOR4, LAMTOR5, LANCL1, LANCL2, LAP3, LAPTM4A, LAPTM4B, LARP1B, LARP4, LARP6,
LARP7, LARS1, LARS2, LAS1L, LASP1, LATS1, LATS2, LBR, LBX2, LCA5, LCA5L, LCLAT1, LCMT1, LCMT2, LCOR, LCORL, LDAF1, LDAH, LDB1, LDHA, LDHB, LDLR, LDLRAD3, LDLRAP1, LEMD2,
LEMD3, LENG1, LENG8, LENG9, LEO1, LEPROTL1, LETM1, LETM2, LETMD1, LGALS1, LGALS3, LGALS8-AS1, LGALSL, LGMN, LGR4, LHB, LHFPL2, LHFPL6, LHPP, LHX1, LHX4, LIAS, LIAT1, LIF, LIG1,
LIG3, LIG4, LIMA1, LIMD1, LIMD2, LIMK1, LIMK2, LIMS1, LIN37, LIN52, LIN54, LIN7B, LIN7C, LIN9, LINC00111, LINC00115, LINC00235, LINC00265, LINC00273, LINC00313, LINC00324, LINC00339, LINC00466, LINC00467, LINC00471,
LINC00472, LINC00526, LINC01011, LINC01465, LINC01547, LINC01816, LINC02897, LINGO1, LINS1, LIPA, LIPG, LIPT1, LIPT2, LITAF, LIX1L, LKAAEAR1, LLGL2, LLPH, LMAN2, LMBR1, LMBR1L, LMBRD1, LMBRD2, LMF1, LMF2,
LMLN, LMNA, LMNB1, LMNB2, LMNTD2, LMO4, LMTK2, LMX1B, LNP1, LNPEP, LNPK, LNX2, LOC100126784, LOC100128164, LOC100128398, LOC100129361, LOC100129518, LOC100129917, LOC100130093, LOC100130417, LOC100130451, LOC100130691, LOC100130950, LOC100130987, LOC100131564,
LOC100131655, LOC100131691, LOC100132215, LOC100132352, LOC100132356, LOC100133091, LOC100133315, LOC100134368, LOC100268168, LOC100270746, LOC100272217, LOC100287015, LOC100287042, LOC100287944, LOC100288069, LOC100288181, LOC100288842, LOC100288846, LOC100288911, LOC100289230, LOC100289361, LOC100289495, LOC100289511, LOC100289561, LOC100294362,
LOC100379224, LOC100499484, LOC100499489, LOC100505549, LOC100505666, LOC100506023, LOC100506083, LOC100506207, LOC100506368, LOC100506469, LOC100506713, LOC100506746, LOC100506804, LOC100506844, LOC100507053, LOC100507217, LOC100507250, LOC100507373, LOC100507462, LOC100507501, LOC100507557, LOC100507564, LOC100507634, LOC100630918, LOC100630923,
LOC113230, LOC143666, LOC145783, LOC148413, LOC150776, LOC151174, LOC153684, LOC155060, LOC220729, LOC256880, LOC257396, LOC283856, LOC283922, LOC284023, LOC284080, LOC285074, LOC286190, LOC339803, LOC339874, LOC344967, LOC374443, LOC389247, LOC389765, LOC391322, LOC399815,
LOC400927, LOC401052, LOC439994, LOC440028, LOC440600, LOC440700, LOC441242, LOC441666, LOC554206, LOC642361, LOC642846, LOC642852, LOC643339, LOC643387, LOC643770, LOC643923, LOC644656, LOC644961, LOC645513, LOC646626, LOC646762, LOC646862, LOC646903, LOC647323, LOC648691,
LOC648987, LOC652276, LOC728323, LOC728613, LOC728730, LOC728743, LOC728752, LOC729506, LOC729970, LOC730101, LOC730102, LOC81691, LOC91450, LOC93622, LOH12CR2, LONP1, LONP2, LONRF1, LONRF3, LOXL1, LOXL2, LPAR1, LPAR2, LPCAT1, LPCAT2,
LPCAT3, LPCAT4, LPGAT1, LPIN1, LPIN2, LPP, LPP-AS2, LPXN, LRATD2, LRBA, LRCH1, LRCH3, LRCH4, LRFN4, LRFN5, LRGUK, LRIF1, LRIG2, LRIG3, LRP1, LRP10, LRP11, LRP12, LRP3, LRP4,
LRP5, LRP6, LRP8, LRPAP1, LRPPRC, LRR1, LRRC1, LRRC14, LRRC20, LRRC23, LRRC24, LRRC26, LRRC27, LRRC28, LRRC32, LRRC37A3, LRRC40, LRRC41, LRRC42, LRRC45, LRRC46, LRRC47, LRRC49, LRRC56, LRRC57,
LRRC58, LRRC59, LRRC71, LRRC73, LRRC8A, LRRC8B, LRRC8C, LRRC8C-DT, LRRC8D, LRRC8E, LRRCC1, LRRFIP2, LRRIQ1, LRRIQ3, LRRK1, LRSAM1, LRTOMT, LRWD1, LSG1, LSM10, LSM11, LSM12, LSM14A, LSM14B, LSM3,
LSM4, LSM5, LSM6, LSM7, LSR, LSS, LTA4H, LTAP1, LTBP1, LTBP2, LTBP3, LTN1, LTO1, LTV1, LUC7L, LUC7L2, LUC7L3, LURAP1L, LUZP1, LUZP6, LXN, LY6E, LY6E-DT, LYAR, LYN,
LYNX1, LYPLA1, LYPLA2, LYPLAL1, LYRM1, LYRM2, LYRM4, LYRM7, LYRM9, LYSET, LYSMD1, LYSMD2, LYSMD3, LYSMD4, LYST, LZIC, LZTFL1, LZTR1, LZTS2, M6PR, MACF1, MACIR, MACO1, MACROD1, MACROD2,
MACROH2A1, MAD1L1, MAD2L1, MAD2L1BP, MADD, MAEA, MAF1, MAFA, MAFB, MAFF, MAFG, MAFG-AS1, MAFK, MAGED2, MAGEF1, MAGEH1, MAGI1, MAGI2, MAGI2-AS3, MAGI3, MAGOH, MAGOHB, MAGT1, MAIP1, MAK,
MAK16, MALAT1, MALL, MALSU1, MALT1, MAML1, MAML3, MAN1A2, MAN1B1, MAN1C1, MAN2A1, MAN2A2, MAN2B1, MAN2B2, MAN2C1, MANBA, MANBAL, MANEAL, MANF, MAP10, MAP1B, MAP1LC3B, MAP1LC3C, MAP1S, MAP2,
MAP2K1, MAP2K2, MAP2K3, MAP2K4, MAP2K5, MAP2K7, MAP3K1, MAP3K10, MAP3K11, MAP3K12, MAP3K13, MAP3K14, MAP3K20, MAP3K3, MAP3K4, MAP3K5, MAP3K6, MAP3K7, MAP3K8, MAP3K9, MAP4, MAP4K1, MAP4K2, MAP4K3, MAP4K4,
MAP4K5, MAP6D1, MAP7, MAP7D1, MAP9, MAPDA, MAPK1, MAPK11, MAPK12, MAPK14, MAPK1IP1L, MAPK3, MAPK6, MAPK7, MAPK8IP2, MAPK8IP3, MAPK9, MAPKAP1, MAPKAPK2, MAPKAPK5, MAPKAPK5-AS1, MAPKBP1, MAPRE1, MAPRE3, MARCHF3,
MARCHF4, MARCHF5, MARCHF6, MARCHF7, MARCHF8, MARCKS, MARCKSL1, MARF1, MARK2, MARK3, MARS1, MARS2, MARVELD1, MARVELD2, MAST2, MASTL, MAT2A, MATCAP1, MATCAP2, MATN3, MATR3, MAU2, MAVS, MAX, MAZ,
MB21D2, MBD1, MBD2, MBD3, MBD4, MBD5, MBD6, MBLAC1, MBLAC2, MBNL1, MBNL2, MBOAT1, MBOAT2, MBOAT7, MBP, MBTD1, MBTPS1, MBTPS2, MC1R, MCAT, MCCC1, MCCC2, MCCD1, MCEE, MCF2L2,
MCFD2, MCIDAS, MCL1, MCM10, MCM2, MCM3, MCM3AP, MCM3AP-AS1, MCM4, MCM5, MCM6, MCM7, MCM8, MCMBP, MCOLN1, MCOLN2, MCOLN3, MCPH1, MCRIP1, MCRIP2, MCRS1, MCTP1, MCTS1, MCTS2, MCU,
MCUB, MCUR1, MDC1, MDFIC, MDGA1, MDH1, MDH1B, MDH2, MDK, MDM2, MDM4, MDN1, MDP1, ME1, ME2, ME3, MEA1, MEAF6, MEAK7, MECOM, MECR, MED1, MED10, MED11, MED12L,
MED13, MED13L, MED14, MED15, MED16, MED17, MED18, MED19, MED20, MED21, MED22, MED23, MED25, MED26, MED28, MED30, MED31, MED4, MED7, MED8, MED9, MEF2A, MEF2D, MEGF11, MEGF8,
MEGF9, MEIG1, MEIS1, MEIS2, MELK, MELTF, MELTF-AS1, MEMO1, MEN1, MEPCE, MERTK, MESD, MESP1, MEST, MET, METAP1, METAP1D, METAP2, METRN, METRNL, METTL1, METTL13, METTL15, METTL16, METTL17,
METTL18, METTL21A, METTL22, METTL23, METTL25, METTL25B, METTL26, METTL2A, METTL2B, METTL3, METTL4, METTL5, METTL6, METTL8, METTL9, MEX3A, MEX3B, MEX3C, MEX3D, MFAP1, MFAP3, MFAP3L, MFGE8, MFHAS1, MFN1,
MFN2, MFNG, MFSD1, MFSD11, MFSD12, MFSD8, MGA, MGAT1, MGAT2, MGAT4A, MGAT4B, MGAT5B, MGC72080, MGME1, MGRN1, MGST3, MIA2, MIA3, MIB1, MIB2, MICAL1, MICAL2, MICAL3, MICALL1, MICALL2,
MICOS10, MICOS10-NBL1, MICOS13, MICU1, MICU2, MICU3, MID2, MIDEAS, MIDN, MIEF1, MIEF2, MIEN1, MIER1, MIER2, MIER3, MIF, MIF4GD, MIGA1, MIGA2, MIIP, MIMS1, MIMS2, MINDY1, MINDY2, MINDY4,
MINK1, MINPP1, MIOS, MIPEP, MIR1-1HG, MIR10A, MIR1181, MIR1204, MIR1225, MIR1227, MIR1253, MIR1281, MIR1282, MIR129-2, MIR1292, MIR130B, MIR132, MIR1469, MIR1470, MIR150, MIR152, MIR153-1, MIR1538, MIR1539, MIR17,
MIR17HG, MIR181A2HG, MIR181C, MIR181D, MIR18A, MIR1908, MIR191, MIR1915, MIR1915HG, MIR193A, MIR193B, MIR19A, MIR21, MIR210, MIR210HG, MIR2110, MIR212, MIR22, MIR2276, MIR2277, MIR22HG, MIR23A, MIR23AHG, MIR24-2, MIR27A,
MIR2861, MIR301B, MIR3124, MIR3143, MIR3153, MIR3175, MIR3178, MIR3180-4, MIR3184, MIR3187, MIR3188, MIR3189, MIR3190, MIR3191, MIR3193, MIR3197, MIR3199-1, MIR3199-2, MIR31HG, MIR320A, MIR330, MIR33B, MIR345, MIR34B, MIR34C,
MIR3610, MIR3613, MIR3615, MIR3621, MIR3648-1, MIR3649, MIR3650, MIR3651, MIR3652, MIR3654, MIR3655, MIR3656, MIR3661, MIR3678, MIR3684, MIR3687-1, MIR378D2, MIR3912, MIR3913-1, MIR3913-2, MIR3917, MIR3928, MIR3936HG, MIR3939, MIR3944,
MIR3960, MIR423, MIR425, MIR4258, MIR4426, MIR4434, MIR4442, MIR4449, MIR4453, MIR4453HG, MIR4466, MIR4469, MIR4470, MIR4479, MIR4482, MIR4489, MIR4492, MIR449C, MIR4500HG, MIR4505, MIR4515, MIR4519, MIR4521, MIR4522, MIR4523,
MIR4536-1, MIR4638, MIR4647, MIR4651, MIR4658, MIR4664, MIR4665, MIR4674, MIR4678, MIR4683, MIR4687, MIR4690, MIR4707, MIR4716, MIR4727, MIR4733, MIR4734, MIR4738, MIR4740, MIR4741, MIR4749, MIR4754, MIR4756, MIR4757, MIR4763,
MIR4781, MIR4784, MIR4785, MIR4795, MIR484, MIR564, MIR574, MIR611, MIR632, MIR636, MIR638, MIR639, MIR641, MIR658, MIR659, MIR661, MIR663A, MIR663B, MIR7-3, MIR7-3HG, MIR718, MIR760, MIR762, MIR92B, MIR933,
MIR935, MIRLET7A3, MIRLET7B, MIRLET7BHG, MIRLET7I, MIS12, MIS18A, MIS18BP1, MISO1, MISP, MITD1, MITF, MIX23, MKI67, MKKS, MKLN1, MKNK1, MKNK2, MKRN1, MKRN2, MKRN3, MKS1, MLEC, MLF1, MLF2,
MLH1, MLH3, MLKL, MLLT1, MLLT10, MLLT11, MLPH, MLST8, MLX, MLXIP, MLYCD, MMAA, MMAB, MMACHC, MMADHC, MMD, MMGT1, MMP14, MMP16, MMP17, MMP2, MMP24, MMP28, MMS19, MMS22L,
MMUT, MNAT1, MND1, MNMIP1, MNS1, MNT, MNX1, MOAP1, MOB1A, MOB1B, MOB2, MOB3A, MOB3C, MOB4, MOCOS, MOCS2, MOCS3, MOGS, MOK, MON1A, MON1B, MON2, MORC2, MORC3, MORF4L1,
MORN1, MORN2, MORN4, MORN5, MOSMO, MOSPD1, MOSPD2, MOSPD3, MOV10, MPC1, MPC2, MPDU1, MPG, MPHOSPH10, MPHOSPH6, MPHOSPH8, MPI, MPLKIP, MPP1, MPP3, MPPE1, MPRIP, MPST, MPV17, MPV17L
